# ETHYLBENZENE

Organism: Homo sapiens
Source: DSigDB
Evidence: text mining of abstracts

Genes named with it (6):
- CFB (complement factor B): PMID 24908586, 19701611, 24498966, 23617929, 24458912, 23660235
- CYGB (cytoglobin): PMID 20697922, 21308129, 24191678, 24410761, 21057946, 21927719
- DNER (delta/notch like EGF repeat containing): PMID 22187576, 20556957, 23763124, 24745253, 22005295
- PAH (phenylalanine hydroxylase): PMID 24163210, 21082095, 24748449, 24064142, 23202571, 20804998
- SLC7A1 (solute carrier family 7 member 1): PMID 20655097, 24053957, 23568747, 23662359, 20838886
- TRAPPC9 (trafficking protein particle complex subunit 9): PMID 23738354, 20022163, 19954179, 24388904, 24755686, 20804998
